Organism: Homo sapiens
Source: GTRD 20.06 (part 1 of 7)
Method: at least one ChIP-seq meta-cluster of the factor in the promoter, -1000 to +100 bp from the transcription start site

Bound genes (20388):
PIGC, VTI1B, GNA11, RN7SKP235, MARVELD2, ENSG00000230834, HNF4G, OPA1, NCAPG, CAPN12, CYP27A1, ZNF823, SACK1E, ANTXR2, PSMD1, CDKN2B-AS1, AC011511.3, FIP1L1, VSIG10, ENSG00000205414, ADAMTS17, THEM4, YIF1A, MIR3945, MATR3,
DLX1, MAN1A2, ENSG00000235010, ENSG00000267282, AC007639.1, LMNB1, GFAP, FOCAD-AS1, RCC2, TGDS, AC018761.2, NEK1, CXCL12, USH1G, MMUT, CLTB, ATOSB, PCDH9, CELF6, CD34, VSIG10L, CCDC126, PHTF2, ENSG00000225850, BCAT1,
PDE9A, LINC02018, FBXO43, POLR3E, KCNJ2-AS1, MFAP1, LINC01849, ANKRD34A, PUDP, LINC01143, PGPEP1, LOC101927769, PSMA5, H2AC14, GFOD3P, GH1, SELENOF, ENSG00000279063, ENSG00000224806, PRPF39, MT-RNR1, C2orf15, TDP2, SRD5A1, FEZF1,
AC005288.1, RPN2, SEC24B-AS1, SNTA1, RBBP4, HSPB2, DEPDC5, CLDN1, DCUN1D2, MIR5695, LINC02453, AATBC, DMKN, SEH1L, ENSG00000278400, LRRC23, ENSG00000255257, CEP295NL, SNORD32A, CYSLTR1, ANO6, MIR6089, AL691403.2, NINL, EIF4E2,
SH2B3, PGAM4, CCT8, ENTPD4, ENSG00000260927, SHISA5, AC103952.1, ENSG00000233937, AC004522.3, CCT6B, LINC02199, KANSL1, AC016876.3, ACP1, MTCH1, RNVU1-2A, FEZF1-AS1, MAPKBP1, ENSG00000267360, CDK18, SLC25A51, S100A11, MAP4K5, SMAD2, AC009229.1,
AL355994.3, WDR7, DNMT3B, AC020910.5, TMED9, FASTKD3, NNT, S100A1, ENSG00000269961, DNAJB5-DT, LINC02990, BPNT1, AL592071.1, ARB2A, CDKAL1, USP2, MIR4515, INTS6L, ENSG00000283142, LINC01508, TRMU, CCDC124, MIR124-2HG, TMEM135, CENPF,
ENSG00000229249, RTBDN, SDF2L1, SNX6, GTF2IRD1P1, KAT2B, THBS4, LYRM1, ENSG00000280220, SSR3, SPN, NRCAM, IMP4, ERMAP, SRPRB, RPL23AP5, FAM225B, ENSG00000224565, ENSG00000253798, EIF4H, TSNAX-DISC1, CDK9, PRR14, CENPP, CLYBL-AS2,
SUMF2, QTGAL, IARS1, PDGFD, ZNF114, CMPK2, ENSG00000126861, ENSG00000220412, TPPP, RDM1P5, ENSG00000272195, CDC50A, PCDHB16, FRG1CP, ZBTB47, LIN9, POLR2F-AS1, SPTLC3, LINC00964, RN7SL832P, ZFP90, PELI1, TLNRD1, MINDY4, HEY2-AS1,
ENSG00000272269, FAN1, ASIC3, HPCAL4, SREK1, SNORD13, PLA2G6, MYO9B, ENSG00000257681, PDCD6IP, AC018730.1, POLR2K, ENSG00000229334, CRTC1, AL121672.1, NAA38, ENSG00000275981, CCND3, PRDM6, ENSG00000213673, RAB33B-AS1, AC120498.9, CYP51A1, SLC4A1AP, ZYG11B,
ENSG00000231160, IRS1, TUBB4B, SRSF8, TSFM, KMT2A, NSDHL, ENSG00000260430, AL583839.1, MEN1, ENSG00000233547, AC002128.2, ACAD9, AC006460.1, NAA35, ELP5, PRDM11, PFDN5, ENSG00000272734, PIGM, ACAT1, NUDT19, CHMP4A, ENSG00000280211, CCDC43,
GABARAPL1, RAD50, AF111167.1, RNF182, Z82244.2, ZNF324B, VPS35L, ENSG00000261717, AC132872.2, ZFC3H1, FOXRED2, BCO2, KCP, DNTTIP1, ENSG00000281039, ZNF341-AS1, MARCHF6, PRH1-PRR4, RNU6-1276P, MUC12, RPL35A, TCEA2, GNG10, ENSG00000247735, SFN,
RPL7AP74, ZNF626, NSMCE2, AL672277.1, VPS33A, ACTL6B, TRIM37, F11, LOC105374235, SCTR-AS1, MAPK7, TEX264, PCDH18, CAD, STARD13, TELO2, MME, PLEKHG4B, CRYBG3, PTGES2, AC092279.1, CHROMR, ENSG00000258457, FLNA, ENSG00000276141,
KMT2B, RPL4, ZNF606, DNAJC2, SLC4A4, ERCC2, NFAM1, EIF5, LRRN4, RLN2, AKT1S1, ORC4, Z99572.1, ACHE, EXOSC5, NACAP8, ENSG00000280022, FADS6, CHST13, AMACR, LOC100420845, OVGP1, GTF2H3, APBA3, POLM,
ENSG00000205361, ENSG00000206090, ARHGAP10, CCDC134, REX1BD, ENSG00000230526, ZNF670, LINC00662, AC104123.1, PLPP6, TMEM106B, AC048341.2, PPP1R15B, PRDM1, PTAR1, SMG1P1, SHOC2, ENSG00000261002, RORA, FMN1, ENSG00000245526, ENSG00000227313, CIAO1, DRAP1, UNC13B,
AC007786.3, ENSG00000181135, C11orf58, KIF25, DPY19L3-DT, CAPSL-DT, EFHB, EIF3I, CEP152, FASTKD2, CHRAC1, MTCH2, RNVU1-34, GPM6B, MYO1D, ENSG00000269307, LARGE1, AGAP1-IT1, GALNT3, DDX1, MIR4525, ISG20L2, RPP30, ENSG00000269588, ACACB,
NKIRAS2, MSC-AS1, UBXN2B, LINC00939, DLD, ENSG00000235285, SDR39U1, CUTA, ENSG00000257718, ZNF570, ENSG00000238123, ERI1, MAGI2-AS3, CDC14B, METTL21A, TIGAR, AC025287.3, PALD1, MAPK12, ZNF454, PAIP2B, TES, ZNF584, LRP11, GTPBP3,
KCTD18, ZNF532, FSCN2, MIR1260B, CELF3, APPL1, USP22, LOC100421468, ZNF232-AS1, ENSG00000216723, PPP3CB-AS1, DDX39B-AS1, SDHAF3, USP34-DT, AC025259.1, MEIS2, CCNI2, SNORD113-1, ZMAT1, LINC02142, AC010319.5, ENSG00000115239, ZCCHC24, THOC5, RBM25,
PRNP, THAP12, AL138760.1, FLOT1, NCKAP5, FAIM, MCEE, LDLRAD4, ENSG00000260233, ABCC4, HPN, ANKRD20A5P, MRTFB, ENSG00000280129, TAB1, INO80D, ST3GAL6, CCDC136, RBM7, CENPT, ZC2HC1C, SPOP, ENSG00000254871, BHLHE40-AS1, PAK4,
SUGT1P1, ACO2, ENSG00000226200, AC090409.1, ARF1, NSD3, ENSG00000280122, EIF5A2, AC109464.2, LRRC71, AGBL5, SLCO4C1, HSBP1L1, LOXL1, MAGED2, DALRD3, PPP1R12C, ZNF226, NEURL4, ZNF45, H2BC10, RN7SL172P, HYPK, MMP15, MSRB1,
ENTREP1, UMODL1-AS1, C16orf89, FP565171.1, QTRT1, GLP2R, PCGF1, SNX29, BRME1, DRAM2, SUGCT, ROSSALIND, NAA15, MIR6760, HDAC10, ABR, ENSG00000266994, ZNF496, ENSG00000266155, ACKR3, CCDC170, SLC51A, PPFIA4, NALCN, CTPS2,
SPECC1-DT, ARMH4, TOMM20L, ZNF697, ENSG00000250053, PRDM15, SBDSP1, ENTPD5, MIR532, DHX32, ENSG00000225302, SLC10A2, ENSG00000243225, ENSG00000279363, EVI2A, ENSG00000237682, BUD13-DT, TMEM254, PTPRK, CRYBB2, UAP1, COQ3, NQO2-AS1, ACAT2, EMG1,
RNGTT, RGMB-AS1, RNU6-403P, UNC79, HMGN1P33, ARHGAP45, NPFFR1, LRRC3B, NFIB-AS1, PRRT2, ARL2BP, AC008280.3, USO1, MAIP1, TTC19, AC006238.1, PPP1R12B, GATA2, SLC25A21, NOS3, RAB14, SNORD58B, MRPL45, SLC66A3, ITIH6,
POLR2J2, C17orf107, GAB1, ENSG00000234663, ENSG00000235021, ZFP14, ENSG00000238344, DHCR24, GDF11, ENSG00000203706, CFLAR, ARL5A, PLXNA3, MGRN1, EMP2, GAPLINC, ENSG00000276302, AC009118.2, LINC00629, ENSG00000258425, PRPF4, MAP3K7CL, TMEM80, QRSL1, FAR1,
CDC25B, AL353651.1, AP003419.3, AP2A2, AC114760.2, TPCN2, MAPK1, ENSG00000176933, FAM111B, ENSG00000283108, FGF14, MRPL32, SLAIN1, H4C13, MYL12A, CMTM7, TATDN3, LOC105374655, GNPDA1, GAK, LINC03051, ENSG00000282097, ENSG00000229766, LOC105376060, ALKBH4,
RBM38, ADAT2, ENSG00000259712, MFN2, MROH7, DNAAF3, MCM3AP, ENSG00000260479, NFATC1, NOB1, FAM120B, AOPEP, WDR20, ENSG00000275646, SCLT1, LOC124907880, SEC22B, ENSG00000280303, COQ6, GTF2IP4, PLEKHD1, MASP1, ERAP1, BCL11B, TCF12,
PIP5K1B, AC005523.1, RNU2-17P, ENSG00000224418, OGFOD1, S100B, LINC01504, EFR3B, SLC25A40, RPL31, ITGB2, DLX3, TAX1BP3, SLC25A35, KCNJ11, LINC01549, TMPRSS5, ENSG00000249116, ENSG00000241690, CMBL, IQANK1, ENY2, MYD88, DCXR, DNAJC3-DT,
ENSG00000239969, CXXC4, SLC14A2, BRD8, ME3, RN7SL592P, PDHA1, TRAJ31, NPTN, ZNF136, CCN2, C2CD4A, PHF19, GALK2, LOC124900193, GUSBP2, ANKRD13B, AL360012.1, ZPBP, CRYBB2P1, MPC2, ENSG00000249085, POLR2J2-UPK3BL1, ARHGAP18, AC117386.2,
CPT2, LINC00339, FAM171A2, MPDZ, AL139246.5, PRKAR2A-AS1, ENSG00000235910, PRPS1, SH3BP5L, SMPD2, GPS2, CENPU, ZMYND11, LDOC1, AC007384.1, ATXN2L, HM13, BAZ1A, RPL10A, RPRM, RAMAC, EXOC4, KCNQ1OT1, B3GNT7, CLP1,
FAM120C, PRORSD1P, LOC105379109, IMPDH1, HS3ST3B1, MED6, ENSG00000267737, PCNX2, AL161729.2, RASGRP2, LTB4R2, LINC02352, ZNF440, SOCS6, NR1D2, SPG21, SMPD1, CPA2, MRNIP-DT, GCSIR, TCEA1, ASCL1, VPS29, ENSG00000237854, VMA22,
ENSG00000215802, PNISR, ENSG00000218586, AC092807.3, MYBPC1, RP2, CYP4B1, C19orf12, PRCP, TRIM41, GALNT2, PMS2P4, OLFML1, BNIP1, KIF11, SPHK2, XKR4, UBE2F-SCLY, MAPKAPK3, SNU13, H2AZ2-DT, SRPRA, BTF3, NOLC1, FAM135A,
ENSG00000233008, RNA5S17, AC009093.2, H2BC3, RN7SL556P, ENSG00000222438, NUP50, LINC01271, DGKQ, INPP5J, GPX3, METRN, AC087623.2, ENSG00000261514, RAD51C, IFT140, ZFAS1, LHX2, RNU1-2, SPMIP4, ACADL, VAMP4, ENSG00000283549, AL353708.1, YTHDF2,
CFAP91, NALF1, B4GALT2, POLA1, DCAF5, UBFD1, TMPO, AARD, MYCBP, ENSG00000277192, YTHDF1, OVOL1-AS1, ENSG00000256594, ENSG00000280299, AC109349.1, RNA5SP155, ATP11B, AGAP3, FANK1, LRRC20, FAM227A, DLGAP4, ENSG00000276570, ATP5PD, MNAT1,
HS3ST1, RUFY3, LINC01569, ENSG00000258993, ENSG00000259404, MT-TQ, FBXO3, PABPC1, GNL3L, HEATR5B, ENSG00000244879, LRRC47, ENSG00000254860, Z98749.1, ADAMTS19, AP003555.1, AP4B1, PSMG3, PAOX, CD79B, RNF181, NSUN5, ENSG00000278922, LOC124902108, CCDC59,
DMXL2, CKAP2-DT, CCN1, FURIN, ENSG00000275348, MRPS2, CPSF4, ENSG00000227775, RAB3B, PICART1, BRD9P1, PRKG2, SMARCA1, SLC36A3, GGNBP2, EIF2D, ENSG00000227370, AL031714.1, ANXA8, AC008808.1, ATP6V0A2, CIBAR1-DT, HOOK2, ZNF552, ENSG00000257839,
FBXL14, CIZ1, HMGB3P22, RPF1, LOC105372143, LOC101928796, SCNN1A, LRP3, CINP, PPAN-P2RY11, NECTIN4, EOLA1-DT, AC010735.2, GTF2A1-AS1, ASB16-AS1, PRKAA2, ENSG00000258399, ENSG00000261202, IQSEC1, PXDNL, PLCL1, IGSF9, MORN3, DCDC2C, AC099343.2,
ENSG00000275198, ALPL, MTG1, RIPK1, PIP4P2, SGCB, ENSG00000259784, ATL2, EIF3J, ZNF385D, MRPS6, ZNF529, NEK10, ENSG00000279879, SLC25A42, UBP1, SNRNP35, ELAVL2, COL8A1, NUMA1-AS1, AC009126.1, LINC02684, ANKRD11, ENSG00000282359, CCNF,
RNPC3-DT, CHAF1A, KIF12, UEVLD, RAB36, ENSG00000206145, FXYD6-FXYD2, KLHL11, DAOA, FBXO22, DCAF11, PDCD2, PPARGC1A, AC004917.1, FBXO36, ANO4, ENSG00000182057, ARL6IP5, AC009086.2, BLOC1S1, DNAAF11, ENSG00000279748, ENSG00000227432, ARHGAP22, MCCC1,
AC021594.2, NCS1, MIR378A, ZBTB41, AC010761.5, PORCN, ENSG00000259416, TSPAN14, CEP20, SCD5, NIFK-AS1, PARD6B, ENSG00000282885, ANGPTL6, MYRF-AS1, AC074050.2, CDH2, KCTD10, MYO19, LOC102723701, ENSG00000268364, ZNF594-DT, BMPER, LYPLAL1, FRMD6-AS1,
CSNK2B, RANGRF, SPCS2, SLC2A9, SSPN-AS1, GHDC, SCFD1, ENSG00000188850, FANCL, PLEK2, MCM10, IGHV3-32, ENSG00000225992, LINC01664, ENSG00000235888, NCBP3, CDK5R1, CDH17, TSC22D2, ASH1L, AC025580.3, CTSZ, GXYLT2, NORAD, ENSG00000240006,
ADPRS, MAG, FOXJ1, VPS52, HSPH1, ENSG00000283143, KIAA1958, EVA1B, THBS3-AS1, LINC02762, ENSG00000231808, RGL4, AL035420.3, BISPR, ARHGEF17-AS1, COX20, PARGP1, BHLHA15, ENSG00000275942, B4GALT5, REPS2, MPP7, RALBP1, MRPL48, MPHOSPH10,
TYMS, SLC25A11, CLECL1P, HUNK, ENSG00000233098, TCF3, CCNA2, GPR15LG, LINC02323, H1-3, SLC39A10, LOC105377043, HNRNPA1, CDH19, ABTB3, AFG2B, LOC124903629, MTG2, FBXO38, ZNF37A, CLCN6, MATN2, ENSG00000258130, SIMC1, DAND5,
CCNB1IP1, TRIP11, ODAD3, NARS2, ZNF687-AS1, DOP1B, CDH10, SKOR1-AS1, AL590714.1, AC063962.1, FSD2, ENSG00000198211, MIR4727, COQ2, RALB, ELK4, DMTF1-AS1, HELQ, DDX59-AS1, ABHD5, WDR1, LINC-PINT, COL28A1, STYXL1, UXT,
TAF11, PTPN2, POLR2J, C20orf141, KCNN4, PXDN, ENSG00000260018, MANEA-DT, ICE2, FAM178B, UIMC1, KISS1, LDC1P, FAM66B, MCTP1, SPAG7, RNU6-170P, ENSG00000253395, ALG9, LNCATV, HSD11B1L, CPEB3, CXorf38, AC006960.3, MAP2,
PSMB5, ENSG00000255992, ENSG00000283233, CAPS, ZNF597, ARL2-SNX15, TPM2, WBP2, EEF1AKMT3, TMEM167B, NAALAD2, ZFX-AS1, STUB1-DT, SUGP2, BCL2L2, MGST2, WDR5B, ANTKMT, AC104984.2, CFAP299, SNORD14E, MRPL42, IRF5, CCDC144CP, AL671710.1,
MINDY3, LOC105377134, C9, ZNF321P, ENSG00000220130, AC021188.1, ENSG00000105889, DAGLA, HCN1, APOH, ARMCX4, RBM28, ENSG00000279040, ENSG00000185834, PKLR, AC026583.1, KPNB1, PAXIP1-DT, AC007787.1, NME9, AL391421.1, EMC1, CTC1, CAP2, ENSG00000283528,
ARV1, ENSG00000283224, C1orf56, RPS21-DT, OXLD1, AZIN2, H3P18, GK5, ART4, RPL21P25, ANKRD13C-DT, ZDHHC15, GPCPD1, ENSG00000240050, TNFRSF10A-DT, LINC01101, RBM17, ZBTB26, ENSG00000277752, MARCHF6-DT, ENSG00000253666, SRSF1, SIX5, ENSG00000274922, RPS19,
ENSG00000226133, AKR1B1, AL391834.1, ZNF497, TTC1, SAMD14, PCMTD1, IGHJ6, ENSG00000258851, DHRS11, GLUD1P2, PLSCR1, NPRL2, CFAP97, TBC1D9, INTS6-AS1, MMADHC, ENSG00000266844, SPEN-AS1, GLIPR2, CLCN7, CALR3, ENSG00000259242, ZNF607, LINC01547,
PPHLN1, MT-TL1, RGS19, AC003681.1, SLC1A6, POLR2B, RAB12, FNBP1, EPS8L1, NMBR, BRINP3-DT, RNASE11, IFT81, PRSS12, HSD17B11, AL583804.1, EEF1A1P24, TP53RK, BUB1, NDUFS8, AC020558.1, CNOT6L, TXNRD3, TIMP3, ENSG00000144455,
SNUPN, BPIFA4P, ELAPOR1, ZDHHC8, PLSCR4, COXFA4, SHLD3, ENSG00000231441, APBB1, IL17D, PTK7, EI24, GORAB-AS1, FAM86B3P, MIR615, DNAJB9, SRGN, PTPN13, VPS37D, CYP1B1-AS1, ZNF83, TMEM97, SEMA6D, CNTN5, GPX5,
AQP7, ENSG00000274430, LCE3D, PSPH, CFAP43, LMO3, MRPL54, NCKAP1, MPZL3, GK, MT-ATP6, PRPS2, EPCIP, ENSG00000169093, GTPBP1, ZNF705A, TRAPPC2, SNX15, PLGRKT, ACSL1, RBMS3, VPS18, TCF4, BOLA3, RELA,
RSL24D1, ENSG00000177337, LOC100420990, ZNF550, UCHL1, MCEMP1, TNKS2, ZBED8, ZNF18, TMEM242, CNOT11, KDM6A, C4orf33, ENSG00000235581, ZMYND19, PSMD2, PDRG1, DAP-DT, ETFBKMT, DISP1, SCOC, LOC124901619, ZNF839, ENSG00000279368, SELENOOLP,
TAPBP, ALKBH7, ENSG00000269749, ARMC1, SCAT1, MBTPS2, ADGRE2, RERE, ENSG00000279791, ENSG00000196096, MFHAS1, CDC14A, NOPCHAP1, PEX19, FRA10AC1, RALGAPB, ATP6V1D, ZNF768, TMTC1, BARD1, UQCC6, AC007527.1, GABRA5, SLC25A22, TECPR2,
NIPAL1, FBLN5, FXYD7, MCPH1-DT, PPM1K, CLPTM1L, HGSNAT, MRPL13, SUDS3, ABHD16A, LINC02880, TECPR1, BMPR1B, CCDC117, CMC4, CPOX, TAPBPL, FAM8A1, TULP1, PASK, TEX14BP, CHI3L1, LAMA5, GPR89P, RN7SKP16,
ENSG00000283201, UBA3, ENSG00000225807, ENSG00000225762, KLHL6, ZAR1L, ENSG00000274322, ENSG00000232807, LOC105375924, AAMP, AP005482.2, CTSB, GRHL1, SH2B2, ENSG00000262810, BCAS4, STK33, CTNNB1, LINC03146, AP004550.1, FUBP1, ENSG00000223745, ENSG00000259522, LINC01833, SLC16A5,
ACTR8, SMAD4, EMSY-DT, ARHGAP31-AS1, ENSG00000263963, BTK, CLCF1, KIFC3, SH3BP5, LINC00605, KHDRBS3, STRBP, GCHFR, ENSG00000270775, ENSG00000247844, AAR2, ENSG00000259467, ENSG00000227295, SERTAD1, YLPM1, AC008738.5, BCL2L12, KNSTRN, AMD1, BANCR,
KIFBP, ACOX3, ENSG00000226330, DNMBP, RMP24, TNS2-AS1, CCDC63, RIOK3, ENSG00000257657, ABCD4, MRGPRE, CFAP144, AC145285.3, SAP30-DT, TDRD10, TMEM106A, JMY, CCNP, TRAPPC14, AL137796.1, FRMD3, SNHG25, ACTG1P25, BMP1, AKT3,
PPIL2, RNU6-878P, LTBP3, RBM41, UBR2, AC073508.3, AC012313.7, SLC1A4, PMM1, ENSG00000265118, ENSG00000280852, USP19, CD1D, PSD4, EYA3, AL356488.2, ARHGEF6, EFR3A, OTULIN, MBP, DBIL5P, RPE65, KLRG2, MICOS10, PSMC1,
POU2AF1, ENSG00000279366, XRCC6, GSDME, ARRDC1-AS1, ENSG00000261197, ENSG00000270136, PISD, CDK13, SLC50A1, AKR1A1, ESAM-AS1, ARHGAP24, TMC5, WASHC2A, SNORA16A, MIR3678, ZNF10, ENSG00000257303, CBLL1-AS1, TFAP2E, DCAF8, REC8, VTCN1, ZNF566,
COQ7-DT, DMC1, TNFRSF10C, AL807740.1, ATP6V0C, FAM181A-AS1, ENSG00000258504, ENSG00000257611, AL160408.2, AC005606.2, ENSG00000277465, MIR933, ENSG00000233627, HEXA-AS1, ENSG00000273154, LOC122526780, SUPT6H, FRG1, VWA3B, PLXNA2, LRIG2-DT, SIRT2, ERBB2, ACOT8, CHORDC1,
KCTD11, RRP12, SHOC1, LIPN, CLN5, HENMT1, CENATAC, FBXO46, FAM53B, PGGT1B, AC010761.2, HPRT1, NPPC, HLCS-AS1, WWOX, HS3ST5, GYPC, RSPO1, ANKRD19P, IL1RAP, ENSG00000259347, ENSG00000228816, AC079949.1, LRGUK, KLHL5,
RPA3, KLF13, SARDH, RAE1, MTCO3P12, ENSG00000235513, ENSG00000231069, ENSG00000273596, MOB1A, GARS1, AGAP1, MT-CO3, AC127496.5, AC013565.3, PRSS48, GNPTAB, LOC105375861, ZBTB10, BAG4, LINC02410, TCTN3, TAF6, THUMPD3, ENSG00000186854, KCNIP2,
DLEU2, PGRMC2, DPP3, SOX6, SNRPG, LHFPL5, AL392089.1, SYT5, SPRED3, ENSG00000279673, AC244453.2, CBR3-AS1, ENSG00000277830, H4C11, MTHFS, FAM86DP, TCHP, PPP6R3, HS3ST4, GTF2H5, STAU2-AS1, AC010333.3, DDX54, PLXNB1, DHX38,
COX10, DOLK, PAFAH1B1, C6orf58, CMTR2, PSAP, LASP1, CD164, LRRC2, HLA-C, IQCK-AS1, STIM1, MARK3, TICAM1, AOAH, MKI67, LARP4B, AC100791.3, DPP10, ZNF28, FER, AC098614.1, POPDC1, ENSG00000254554, ENSG00000273049,
ENSG00000279713, RASSF10, SCAF11, CYYR1-AS1, EIF4EBP2, DSG3, ENSG00000248275, ZNF559, ZBTB20-AS4, ENSG00000226419, FAM167A, AC020913.2, RMRP, ENSG00000196242, ZNF841, MDM2, LAMB1, RAB20, GRIN2C, CNBP, NQO2, ENSG00000239801, UBE2E2, ENSG00000228956, ZBTB5,
LCE3E, CAPN10-DT, SUGT1P4-STRA6LP, PIGBOS1, MED16, PAPSS2, LY9, ZCCHC8, MGME1, FGD5-AS1, PLEKHM3, ZNF892, ENSG00000273129, EIF1AY, GHRHR, RAI14, PI4K2A, NFASC, AGPS-DT, FOXD3-AS1, UFD1-AS1, ENSG00000267852, ENSG00000247699, SNORD95, AP5B1,
CTBS, PPARD, MT-TA, MAHAC, PKIG, ESCO2, HIVEP2, ENSG00000196826, ULK3, PPP1R16B, SRP72, UBE2D2, NFYA, WDR70, NTN1, RPL7, MAML2, ATF4, RPS26P12, LOC124905119, ENSG00000264300, HOXB8, EFCAB6-DT, OSGEPL1, FLACC1,
KIAA1549, BTN3A3, LPO, PIK3R2, LINC02168, MLC1, SYNGAP1, PLP1, RAB3GAP2, AC087289.2, LPAR2, U2AF1, MPPE1, SIRT1, TMEM59L, MAN1B1-DT, MAFK, AGGF1, APLP2, ALOX15, CENPQ, ALG12, AC011450.1, PTGES2-DT, LINC01811,
FNDC3A, AC110792.3, ZNF805, TMEM131L, KDSR-DT, LOC105370777, ARRB2, LPXN, GRWD1, FGFR4, METTL25, MVB12B, HSD17B10, VASH2, ENSG00000255900, RNF114, IMPA2, TNFRSF17, LOC101927839, THYN1, DHX37, CRYZL2P-SEC16B, QPCT, RHPN1-AS1, VPS37B,
LSM12, EFNB1, AC021491.1, AURKB, WDR43, SDCCAG8, HUWE1, ATP6V1C2, LRRIQ1, SNX19, PRKACB, ARSF, LINC01144, ENSG00000267432, CMC1, ACD, VPS4A, ANKRD13D, NECTIN3, CALB1, RNU4ATAC, GDAP2, PWP2, AC131235.3, ISY1-RAB43,
HMMR, PNPO, YOD1, ENSG00000267740, CHERP, ZNF577, SLC25A37, MFSD11, RN7SL337P, MYO3B-AS1, SAMD8, MICALL2, YIPF2, FLNB, MT-TF, WDR36, TIAM1, LOC124909425, TRMT1L, MTERF1, AP000692.2, AGFG2, ENSG00000243300, HERC1, MYO1F,
CTSC, ATF1, Z68871.1, NETO2, HEYL, LMTK2, TNRC6B, ETF1, BZW2, ALG11, LINC01227, ENSG00000281769, ENSG00000271284, TIMM23B, RABEPK, LOC392145, SNORA17A, ENSG00000237301, SPNS3, GABRG3, SNORD33, BCL6B, ARHGAP28, OVOL3, QKI,
ENSG00000267278, LCK, GALNT12, ELP1, MAP9, MIR4519, FGFR1OP2, TRIM23, DIABLO, PIF1, VPS33B, USP15, ACTMAP, HPX, TRMT61A, SAV1, MIS18BP1, CD46, SLC45A4, ENSG00000267120, RASSF3, AC105935.2, C1orf216, BMAL2, ZPBP2,
SPEF2, ENSG00000223799, CCNC, PJVK, C3orf80, CLDND1, NSFL1C, IRAK1BP1, TMEM182, PEG10, FAM111A-DT, PTTG1IP, TCF24, PRELID3BP5, ADIPOR1, RIDAP1, AC024560.1, ENSG00000203709, FEM1A, CT66, SMTNL2, LTBR, GPHRA, CARMIL1, DCTN6-DT,
TIMM21, RP1, SARS1, SPNS1, KRT10-AS1, LINC02724, EPCAM, CSTPP1, ZNF225-AS1, MC4R, SRP14-DT, AC074212.1, ZNF696, MRPL44, AP000894.4, MFAP3, FHDC1, SPATA13, ENSG00000230312, SP6, DBF4B, FAM222B, PWP1, RANBP1, CCDC183,
AURKAIP1, COCH, ENSG00000249240, TUBGCP6, KLHL3, FIRRM, LRRC7, DUSP8, LOC124902477, VAT1, CNGA1, ROPN1B, GDF6, SFMBT1, ENSG00000277986, PGCKA1, EXOC5, IPO4, RPLP1, RSRC1, LINC01864, SLC29A3, DENND4A, KDM7A, NR3C1,
PRXL2B, AC074237.1, MROH5, FAM153CP, ZNF491, TKFC, ENSG00000228709, ZNF680, BTBD3-AS1, ENSG00000229358, NUDT16-DT, ENSG00000224786, LINC02391, RNFT1-DT, SRRM3, DIPK2B, ENSG00000236617, ENSG00000270604, ZFP36L2, SULT1A2, UGT3A2, SAC3D1, LINC01742, ZNF554, METTL24,
FUCA2, NME1, TNNT1, FAXDC2, SIKE1, PROK1, CFAP46, PARP4, CLASRP, R3HDML-AS1, ZNF711, POU2F2, LAGE3, LINC01347, EIPR1, AC068580.1, UBC, ENSG00000217094, AL132642.1, PIGN, PLEC, LARP6, ST6GALNAC4, FAAP20, ENSG00000264630,
ENSG00000280311, AARS2, TPI1P2, ARL15, ENSG00000223791, LINC00921, CORO2B, GTF3C1, FBXL9P, CAPZB, TGOLN2, U62631.1, CA5B, TUB, AC027277.2, MT-TY, RN7SKP34, ENSG00000234927, ENSG00000261420, AL663074.1, LOC112268270, ENSG00000279393, AC097724.1, MIGA1, ANKRD10,
NAPB, BEND3, RNMT, SMARCAL1, MICOS13, CAPN1, PRMT7, PRR5, CHGA, MYLK, IGF1, ENSG00000214347, POLDIP3, DPYD, ZNF717, SGTA, ANLN, SEZ6, ENSG00000233792, CYP2U1, PLK4, FOXK2, APLP1, USP17L24, ENSG00000237021,
KLHDC3, HEATR5A, GLG1, ZDHHC20P1, ZNF341, MOGS, ENSG00000254286, RGN, AC010336.1, ENSG00000282840, STAP1, LINC00958, SLC71A2, UBA6, GEMIN4, UQCRB, ACCS, AC118754.2, MIR6888, CCDC12, EIF2B4, ANKZF1, PIGO, ARMC3, STAM-DT,
CENPC, RXYLT1, LINC00667, SPAG4, ZNF675, ENSG00000255267, KCNK6, SEC13, TUBG2, ZFP36, AC008555.3, UBE2R2, CLDN23, RPS13, ENSG00000261595, SUZ12, ENSG00000182912, DNASE1L2, FBXO5, ENSG00000258404, TTLL5, ERO1A, RPL23AP77, MRE11, CCNG1,
ENSG00000213904, H2AZ2, GLT1D1, ENSG00000260650, WDR86-AS1, SAP30L-AS1, PPM1K-DT, LOC102724768, ITGB3, EBP, BOLA1, PITPNC1, ENSG00000265298, LOC100422399, TMEM271, ENSG00000223485, DERL2, DNAH6, RN7SKP11, PHF13, ENPP3, ENSG00000229751, IFT70A, DPP4, NUDT5,
ADSL, PFDN2, SLCO5A1-AS1, GNG4, PTPRJ, MTFMT, ACSBG1, EIF4ENIF1, AL355076.2, ZNF37BP, CDC123, MLF1, TTC28, CHST15, FADS1, ENSG00000224337, VDAC1, CSKMT, ZBTB32, ENSG00000272524, MRPL18, TNFRSF8, RNA5SP158, CDHR2, ZNF318,
TNFRSF4, IL18BP, ENSG00000256861, ACAD8, ERICH3, SLC9A3-OT1, LOC105374901, EIF3H, TMED3, S1PR1, COX15, QPRT, SNORD54, ENSG00000214009, MRPL36, CKS2, MAP7D2, ECHDC3, DDX10, ENSG00000219993, RPS29, CTSA, KDM5B, RPP38-DT, ENSG00000223734,
CHURC1-FNTB, UTRN, HMGCR, BBS12, MIR5091, ENSG00000272146, DCAF17, ENSG00000241456, GID4, ENSG00000255432, RPS6KA1, NECTIN1, RPS6KA5, PXMP2, OR7M1P, MMP20-AS1, SLC26A4, AL390728.5, GOLGA4, DOP1A, MIR210, SLC37A4, TADA2B, ARSA, GLO1,
WASL, ENSG00000254010, CFAP65-AS1, IGHJ3, MAST2, RNU6-925P, ATP11C, ENSG00000225969, STEAP3, GPHN, LINC00173, CRHR1, ENSG00000259273, CDK19, ENSG00000229792, THAP7, CHP1, ENSG00000120341, EIF2S2, EIF4G1, PYM1, CDC42EP3, THAP3, PTK2B, NOL12,
RCAN2-DT, SQOR, AC239727.1, C2orf68, SEC22A, DSN1, HSPA2, DIAPH1, RNASEH2C, AC128709.1, PRR36, TTC38, KATNBL1, KRT15, AC113189.1, DDX41, UBE2Q2P2, TRIM35, S100A6, MT-TV, ZNF287, NPEPPSP1, CENPCP1, IGLV1-51, TDRD7,
NLRX1, AL008721.2, ZER1, ENSG00000252804, SMS, TTC39C, RNA5SP448, TMEM35B, CDK4, TTLL1, MMEL1, ZNF271P, DNAJC10, PCDH1, PIWIL4-AS1, PLCD1, TMEM50A, TMC6, ENSG00000272384, TBCEL, ENSG00000231544, ABHD14B, ENSG00000271365, GPN1, RNASEH2A,
DDB2, IL2RB, CLOCK, TMX1, SNORD104, GATAD2A, ENSG00000156273, LINC01946, TFB2M, RPL9, ADM, MIR6804, PTK6, STX12, ESRRG, TMEM232, GLIS1, SLC25A3, GON4L, JAKMIP2, MCRS1, HPCA, CDCA3, ENSG00000227543, U2SURP,
ENSG00000255139, RAD21-AS1, MRPL49, UBAP1, PGGHG, SEZ6L2, MIR187, ENSG00000230154, APOL3, ENSG00000267047, BRPF1, OSR2, FUT4, CHRNA6, ENSG00000253552, NXNL2, GOLIM4, ENSG00000257514, CSTB, CMTM4, ENSG00000246263, ENSG00000227813, ENSG00000279775, HPS5, GPRC5C,
LINC02983, TRBV3-1, PDXDC2P, MTPN, FGF11, CASC3, CGB1, CBLN3, SLC2A6, RNU6-323P, TRIP4, TWNK, ENSG00000250562, HMGXB4, CCDC92B, ACBD5, AC099541.1, C11orf97, HSBP1, EIF2AP3, RPL8, UQCRC2, ZNF674-AS1, ENSG00000213016, ARID1B,
TPGS1, ANKRD11-AS2, GINS2, ENSG00000273674, ZBTB20, ENSG00000249773, ENSG00000224086, CABIN1, KY, TPX2, ZNF518B, PPP1R3E, COPS6, FXYD5, FOSL2, IKZF3, SOCS3, ENSG00000282870, PCDH17, ICAM3, TTYH3, HSPA5P1, SRSF3, SF1, SEPTIN10,
TRAJ11, AL049796.1, CEBPB-AS1, ENSG00000233578, WIPF2, ARMC2, PACSIN2, C14orf132, NHLRC3, ST3GAL5, ENSG00000225358, PKNOX2-DT, PRMT2IP, ENSG00000170919, XPO4, BLK, LOC105371062, ADAMTSL5, RPS6KC1, CISD1, MIR3913-1, GOLGA1, PDF, PRDX1, ENSG00000232504,
ZBTB38, GLCCI1, PLEKHG3, AC022778.1, PABPC5, KRT23, LINC01902, RNU6-1, LYPLA1, AL162497.1, DRC10, KCNH2, SERPINA11, LRRC58, TMEM14B, IQCK, MKLN1, FDXR, RNU6-1211P, SERTAD3, ENSG00000219491, COA4, MIR4287, RHOT1, MIR142HG,
BMP8B, MED8, LOC124906712, SIL1, CDH15, DYNC1I1, UPP2-IT1, C8orf44, ENSG00000276067, PITPNM2, ICAM2, CGGBP1, POLR3K, AC027031.2, LINC02193, PSMG2, AC093248.1, SHOX2, CC2D2B, HSPB1, ESRP2, RUFY1, KIAA1671, MAFA, RPL30P9,
RPL36, TLX3, FOXP2, ATP6V1F, ENSG00000248903, KIF2A, ENSG00000253570, MIRLET7G, ATP2A1-AS1, SLC15A2, GOLGA3, ERI2, TMEM123, ATG7, LRP10, CACHD1, SRSF7, ENSG00000272752, RNF139-DT, ENSG00000234261, CCHCR1, MRPL27, R3HCC1, ITGB1, AEN,
ENSG00000263312, ENSG00000231170, ENSG00000260971, EFCAB14, ENSG00000221857, PPM1D, ABHD15, CERS5, KPNB1-DT, AL356019.1, XIAP, LTA4H, ENSG00000277511, SLC5A1, APPL2, STAG3, KIF18B, ZNF460-AS1, AC092468.1, CCP110, PAM16, AL137246.2, ERVMER34-1, BRIP1, KLHL25,
PDGFRB, ZBTB21, SEC14L2, ZBTB3, TSC22D3, REV3L, MIR181A2HG, TAF4, RTCB, SCAMP3, TRIM28, ENSG00000264714, SLC29A1, CRYM, NCAM2, DCUN1D4, SLC16A2, PRSS47P, PPM1H, CYSRT1, KIF19, CFAP410, ENSG00000265028, ABRA, B3GALNT2,
VAMP3, ZBTB37, CYP2E1, ABHD2, FBN3, AL512274.1, PSMG1, ZNF316, SMARCD1, AC092611.2, ENSG00000145835, MED11, ZMAT2, STX7, PIK3CA, MARVELD3, EFNA4, ENSG00000235237, VASN, MIR3667HG, CYTH3, CCSAP, PIH1D2, SPACA7, RICTOR,
ENSG00000267312, GCSH, CORO7, FAM230C, PLAGL1, AC125603.1, LINC00926, ENSG00000250938, CRY1, ENSG00000224032, MRPS31, DEK, BCL9L, PUS7, ENSG00000236519, MSANTD2-AS1, ENSG00000255104, ZFAND3, ENSG00000259228, DOK3, RALGAPA1, DUSP1, RHOT2, PDP1, ZBED6,
AL118558.3, CTB-30L5.1, HOXA10-HOXA9, KCNQ3, AC069213.1, ENSG00000224366, SHISA4, SARNP, PPP4C, ZFAND2A, PTRHD1, ZNF317, AC135782.2, ACAD11, SCN4B, LRP2BP-AS1, PDPN, DVL3, PDE4D-AS1, PDS5A, PCYT2, PIP4P1, LDAF1, TEDC2, AL365356.4,
TINF2, AC005008.2, LINC01843, ZNF233, MAGEA12, EIF2AK3, ENSG00000229776, REEP3, BCCIP, LINC01252, ENSG00000280177, NDC1, PTCRA, GTPBP6, PHF10, SNTG1, TOP3A, SSRP1, NNMT, BCL2L1-AS1, FAM242A, NMT2, TPCN1, LRRN2, ENSG00000181222,
FRMD4B, IGF1R, LOC112268136, ENSG00000254358, RPS23, WAPL, PBDC1, ATP5F1C, FASTKD4, RAD9A, PRRT4, ENSG00000259088, SEPHS1, ENSG00000283679, PTPRN2, AL157888.1, GNAI2, LINC01366, AC106028.2, AP000547.3, TENT5C-DT, IFT43, BSG, CAMSAP1, GLTP,
HIPK3, RBM27-POU4F3, ENSG00000265451, RPL17P41, LOC101926956, PI4KB, GSDMD, ARFGEF3, ENSG00000273112, CRYBG1, MRGPRG-AS1, LARP1B, SNX5, SBNO2, ENSG00000264070, TAFA4, AC068898.1, ENSG00000233246, CALM1, LARP1, MIR4466, KCNQ1, MAP2K5, HSPA13, ENSG00000250523,
NDUFB2, TOLLIP-DT, TBCK, ULBP3, HAPLN1, ENSG00000225173, SESN1, CAMKK2, TMEM179, GDAP1, FZD6, CENPA, OLIG2, SRSF11, CCAR1, ABCB6, CSE1L, ENSG00000212978, ZNF667, MX1, MANSC1, U7, MIR3196, CCDC169-SOHLH2, ENSG00000267185,
ARPC4, ENSG00000237662, CCAR2, ZSCAN1, CROT, ENSG00000258957, PYROXD1, TLE1-DT, CCNO-DT, MECR, DGLUCY, EXOG, CST9, MAPK13, RNF157, ENSG00000233124, SGK1, MIRLET7IHG, AC022113.1, MRPL35, ZNF17, ENSG00000272916, AC078929.1, RGPD3, HLTF,
ISCA2, AL139384.2, ZC3H14, TRPC6P5, FAM228B, ENSG00000263884, ENSG00000259060, ENSG00000145979, SKP1, RWDD3-DT, CD274, LARS2, NEK8, TTC41P, POLB, AC025766.1, ENSG00000279071, FBXL2, PHETA1, TRBJ2-2, DDX51, ZNF747-DT, ODF2, BAX, RBM42,
MIR1470, AFF1, SLC44A1, PLA1A, WAC, UTP3, CCM2, SH2D7, SLC7A10, ENSG00000271361, FUZ, KCNE4, SPTA1, TRAPPC6B, TSHZ3, STIM2, TACR1-AS1, NPHP1, AL161785.3, NBPF9, AC022201.2, ZNF681, CHMP1B2P, ANXA2R-AS1, TCTA,
CDS1, ATPAF2, MAGED1, MTIF2, WWP2, VTN, WDR47, MKNK1, IGHJ1P, LNC-LBCS, AC009309.1, GPC6, ENSG00000262703, HDAC4, CD40, OPRL1, SSBP3, ENSG00000215237, CREB5, LINC02408, FAM199X, RNF220, ENSG00000260908, NFYC, TOLLIP,
ATL3, PDXDC2P-NPIPB14P, MECOM, SULT1C4, GPRC5A, MRPL38, MSANTD4, ZNF623, PAIP1, TST, RBM15, ENSG00000267299, DNAI7, IL4R, KLF7, ENSG00000242154, TMEM115, IDI2-AS1, HMGN5, NUP205, ZNF485, ENSG00000226875, ENSG00000233058, LINC03062, ENSG00000236107,
SPAG5, ENSG00000231381, THSD1, LOX, HSPE1-MOB4, SDCBP2, MARCHF5, HADHA, POLR2I, ENSG00000257767, HCFC1-AS1, RPL9P2, TLR9, SYNGR2, ENSG00000259557, PEDS1-UBE2V1, MIR1224, AL391863.2, AP001625.1, MIR5588, ENSG00000235151, PRRG4, POU3F2, AK5, CD276,
LINC01551, ZNF511, IKZF5, COX6C, RAB2B, IL40, DUS1L, BOLA2B, ENSG00000274468, ZNF667-AS1, MIR623, OGFR, AIDA, MTHFR, ENSG00000271664, ENSG00000258881, CNPY4, ZNF266, FLYWCH1, GPKOW, DLGAP5, BPNT2, UCHL5, TAP2, AMN1-AS1,
ZNF32, NR6A1, RPRML, PTPRU, COX7C, BTBD3, RPL23A, JUP, GPAM, PIAS3, LRIG2, DNAJA2, AC073842.2, RARB, TRBV7-2, LINC02642, ENSG00000278054, AC005013.1, WDR70P1, ENSG00000213172, RNVU1-21, ZACN, TSPYL2, RNF32-DT, AFDN,
ENSG00000256073, AL162412.1, ENSG00000251405, AL391987.1, AC068418.1, AADACL3, HINT1, IQCN, CCNY, AC005224.1, CD6, AP006219.1, RNU6-9, MTDHP4, ENSG00000280683, SLC35C1, SLC8B1, LINC02112, KRT80, ENSG00000267375, BIRC7, ENSG00000232486, UBAC2-AS1, SDSL, L3MBTL3,
SDF4, KCNQ5, DOCK3, SP3, LINC02241, GTSE1, ENSG00000140650, SLF1, L3MBTL1, PIK3R5-DT, RNF126, ETFDH, ICMT-DT, ZNF546, CHST7, POMZP3, ENSG00000224311, RABGAP1L, ENSG00000253893, AC002310.4, MYOM1, C20orf96, LINC01409, MSL1, DNASE2,
TBC1D20, KCTD2, FIBP, VIRMA-DT, SPAG1, SYF2, TM4SF1, IGFN1, RNU1-52P, IL23A, DKKL1, KCNIP1, AC064807.2, HMOX1, VPS9D1-AS1, SERPINF2, ERV3-1, RAB32, AL645941.3, PSCA, CORO7-PAM16, NUDT17, CCSER1, GMDS-DT, PNO1

Factor: RBPJ (recombination signal binding protein for immunoglobulin kappa J region)
